# SIDT2

Organism: Homo sapiens
Source: miEAA, miRTarBase mature

microRNAs (13):
hsa-miR-497-5p hsa-miR-3187-3p hsa-miR-15b-5p hsa-miR-15a-5p hsa-miR-3926 hsa-miR-16-5p hsa-miR-6838-5p hsa-miR-424-5p hsa-miR-4701-5p hsa-miR-195-5p hsa-miR-4435 hsa-miR-548s hsa-miR-588
